# acylglycerol homeostasis

Organism: Bos taurus
Source: Gene Ontology annotations
Aspect: biological process
Evidence codes: IBA biological aspect of ancestor; IEA electronic annotation

Any process involved in the maintenance of an internal steady state of acylglycerol within an organism or cell.

Genes annotated directly (4):
- APOE (apolipoprotein E): involved in, IBA
- APOA4 (apolipoprotein A4): involved in, IBA
- APOA5 (apolipoprotein A5): involved in, IEA
- APOA1 (apolipoprotein A1): involved in, IBA

Further genes annotated to more specific terms (23):
- PNPLA8 (patatin like phospholipase domain containing 8)
- LIPC (lipase C, hepatic type)
- XBP1 (X-box binding protein 1)
- APOC4 (apolipoprotein C4)
- FITM2 (fat storage inducing transmembrane protein 2)
- ANGPTL3 (angiopoietin like 3)
- MTLN (mitoregulin)
- LDAH (lipid droplet associated hydrolase)
- PLA2G12B (phospholipase A2 group XIIB)
- BLOC1S6 (biogenesis of lysosomal organelles complex 1 subunit 6)
- NR1H4 (nuclear receptor subfamily 1 group H member 4)
- SCARB1 (scavenger receptor class B member 1)
- PNPLA2 (patatin like phospholipase domain containing 2)
- HNF4A (hepatocyte nuclear factor 4 alpha)
- NR1H3 (nuclear receptor subfamily 1 group H member 3)
- FUNDC2 (FUN14 domain containing 2)
- ANGPTL4 (angiopoietin like 4)
- DGAT2 (diacylglycerol O-acyltransferase 2)
- ANGPTL8 (angiopoietin like 8)
- C1QTNF3 (C1q and TNF related 3)
- SIRT1 (sirtuin 1)
- APOC3 (apolipoprotein C3)
- MED13 (mediator complex subunit 13)

Identifier: GO:0055090
Synonyms: glyceride homeostasis
Parent terms: is a lipid homeostasis
Child terms with annotated genes: triglyceride homeostasis (26)
